Organism: Mus musculus
Source: miEAA, GO Annotations indirect mature

microRNAs (18):
mmu-miR-1187, mmu-miR-1198-5p, mmu-miR-297a-5p, mmu-miR-297b-5p, mmu-miR-297c-5p, mmu-miR-344d-3p, mmu-miR-344e-3p, mmu-miR-410-3p, mmu-miR-466a-5p, mmu-miR-466d-5p, mmu-miR-466e-5p, mmu-miR-466i-5p, mmu-miR-466k, mmu-miR-466l-5p, mmu-miR-466p-5p, mmu-miR-511-3p, mmu-miR-539-5p, mmu-miR-706

microRNA set: endocardial cushion to mesenchymal transition (GO:0090500)
